Organism: Candidozyma auris
Source: Gene Ontology annotations
Aspect: molecular function
Evidence codes: IEA electronic annotation

Genes annotated directly (1):
- CJI97_004063: enables, IEA

GO term: 1-acylglycerol-3-phosphate O-acyltransferase activity
Catalysis of the reaction: acyl-CoA + 1-acyl-sn-glycerol-3-phosphate = CoA + 1,2-diacyl-sn-glycerol-3-phosphate.
Identifier: GO:0003841
Synonyms: 1-acyl-sn-glycerol-3-phosphate acyltransferase activity; lysophosphatidate acyltransferase activity
Parent terms: is a acylglycerol O-acyltransferase activity; is a lysophosphatidic acid acyltransferase activity
